microRNA set: chr3 9871960 9878754
Species: Arabidopsis thaliana
Database: miEAA, miRBase Cluster precursor

microRNAs (6):
ath-MIR169i, ath-MIR169j, ath-MIR169k, ath-MIR169l, ath-MIR169m, ath-MIR169n
